Disease: cleft palate-congenital heart defect-intellectual disability syndrome due to MEIS2 mutation
Species: Homo sapiens
Database: GenCC gene-disease validity submissions
Identifier: MONDO:0958273

Genes (1):
- MEIS2 (Meis homeobox 2): supportive (autosomal dominant, Orphanet) PMID:30055086
